Organism: Macaca mulatta
Source: Gene Ontology annotations
Aspect: molecular function
Evidence codes: IBA biological aspect of ancestor; IEA electronic annotation

Genes annotated directly (2):
- ST6GALNAC1: enables, IBA; IEA
- ST6GALNAC2: enables, IBA; IEA

Genes annotated directly: enables, IBA (4):
ST6GALNAC3, ST6GALNAC4, ST6GALNAC5, ST6GALNAC6

GO term: alpha-N-acetylgalactosaminide alpha-2,6-sialyltransferase activity
Catalysis of the reaction: CMP-N-acetylneuraminate + glycano-(1->3)-(N-acetyl-alpha-D-galactosaminyl)-glycoprotein = CMP + glycano-[(2->6)-alpha-N-acetylneuraminyl]-(N-acetyl-D-galactosaminyl)-glycoprotein.
Identifier: GO:0001665
Parent terms: is a sialyltransferase activity
